Organism: Homo sapiens
Source: Probes & Drugs

Targets (4):
- HDAC1 (histone deacetylase 1): biochemical pActivity 7.47
- EGFR (epidermal growth factor receptor): covalent; biochemical pActivity 8.92
- HDAC2 (histone deacetylase 2): biochemical pActivity 8.3
- ERBB2 (erb-b2 receptor tyrosine kinase 2): biochemical pActivity 8.1

Compound: PD168232
